GO term: HLH domain binding
Species: Gallus gallus
Database: Gene Ontology annotations
Description: Binding to a Helix Loop Helix domain, a domain of 40-50 residues that occurs in specific DNA-binding proteins that act as transcription factors. The domain is formed of two amphipathic helices joined by a variable length linker region that can form a loop and it mediates protein dimerization.
Identifier: GO:0043398
Parent terms: is a protein domain specific binding
Aspect: molecular function
Evidence codes: IEA electronic annotation

Genes annotated directly (3):
- UBE2I (ubiquitin conjugating enzyme E2 I): enables, IEA
- SIRT1 (sirtuin 1): enables, IEA
- HES1 (hes family bHLH transcription factor 1): enables, IEA
